# hypoplastic left heart syndrome

Organism: Mus musculus
Source: Alliance of Genome Resources disease annotations
Evidence codes: IEA electronic annotation; TAS traceable author statement

A congenital heart disease characterized by abnormal development of the left-sided structures of the heart.

Associated genes (17):
- b2b1430Clo: implicated, TAS (b2b1430Clo)
- b2b1432Clo: implicated, TAS (b2b1432Clo)
- b2b1709Clo: implicated, TAS (b2b1709Clo)
- b2b1963Clo: implicated, TAS (b2b1963Clo)
- b2b3077.2Clo: implicated, TAS (b2b3077.2Clo)
- b2b3077Clo: implicated, TAS (b2b3077Clo)
- b2b3183Clo: implicated, TAS (b2b3183Clo)
- b2b464Clo: implicated, TAS (b2b464Clo)
- b2b635Clo: implicated, TAS (b2b635Clo)
- Chchd3 (coiled-coil-helix-coiled-coil-helix domain containing 3): implicated via orthology, IEA based on Chchd3 (Dme)
- Chchd6 (coiled-coil-helix-coiled-coil-helix domain containing 6): implicated via orthology, IEA based on Chchd3 (Dme)
- Foxp1 (forkhead box P1): marker via orthology, IEA based on FOXP1 (Hsa)
- Gja1 (gap junction protein, alpha 1): implicated via orthology, IEA based on GJA1 (Hsa)
- Myh7 (myosin, heavy polypeptide 7, cardiac muscle, beta): implicated via orthology, IEA based on MYH7 (Hsa)
- Nkx2-5 (NK2 homeobox 5): implicated, TAS (Nkx2-5<tm2.1Mwc>) PMID:28352650; TAS (Nkx2-5<tm3.1Mwc>) PMID:28352650 | implicated via orthology, IEA based on NKX2-5 (Hsa)
- Rbfox2 (RNA binding protein, fox-1 homolog (C. elegans) 2): marker via orthology, IEA based on RBFOX2 (Hsa)
- Sap130 (Sin3A associated protein 130): implicated, TAS (Sap130<b2b635.2Clo>) PMID:28530678 | implicated via orthology, IEA based on sap130a (Dre)

Shown not to apply (1):
- Hand1 (heart and neural crest derivatives expressed 1): not implicated, TAS (Hand1<tm5Abfi>) PMID:29016838

Identifier: DOID:9955
Synonyms: HLHS; left heart hypoplasia syndrome
Parent terms: is a congenital heart disease; is a syndrome
